Organism: Homo sapiens
Source: DISEASES (Jensen lab), knowledge channel; confidence from 1 to 5

Genes annotated directly (2):
- PTCH1 (patched 1): confidence 5, MedlinePlus
- SUFU (SUFU negative regulator of hedgehog signaling): confidence 5, MedlinePlus

Term: nevoid basal cell carcinoma syndrome
A syndrome characterized by multiple early-onset basal cell carcinoma, multiple jaw keratocysts and skeletal abnormalities.
Identifier: DOID:2512
Synonyms: basal cell nevus syndrome; BCNS; fifth phacomatoses; fifth phacomatosis; Gorlin-Goltz syndrome; Gorlin syndrome
Parent terms: is a bone development disease; is a syndrome; is a Odontogenic Cysts; is a Multiple Abnormalities; is a Multiple Basal Cell Carcinoma
